# autoimmune disease of the nervous system

Organism: Homo sapiens
Source: Rat Genome Database disease ontology annotations
Further genes annotated only to more specific terms: 388
Evidence codes: EXP inferred from experiment; IDA direct assay

An autoimmune disease affecting the nervous system.

Genes annotated directly (4):
- MCAM (melanoma cell adhesion molecule): EXP from CTD PMID:23595028
- ALDOC (aldolase, fructose-bisphosphate C): IDA PMID:16356555
- EOMES (eomesodermin): EXP from CTD PMID:27742544
- ANXA5 (annexin A5): IDA PMID:15486486

Identifier: DOID:438
Synonyms: autoimmune disorders of the nervous system; autoimmune nervous system diseases; autoimmune nervous system disorder; nervous system autoimmune disorders; Nervous System Immune Diseases; nervous system immune disorders
Parent terms: is a autoimmune disease; is a nervous system disease
Child terms with annotated genes: Aicardi-Goutieres syndrome (13); autoimmune disease of central nervous system (318); autoimmune disease of eyes, ear, nose and throat (25); autoimmune disease of peripheral nervous system (59); Vogt-Koyanagi-Harada disease (8); Stiff-Person syndrome (9); polyradiculoneuropathy (12); central nervous system vasculitis (29); Experimental Nervous System Autoimmune Disease (194); Anti-N-Methyl-D-Aspartate Receptor Encephalitis (2)
